# Bladder Pain

Organism: Homo sapiens
Source: Harmonizome dataset DisGeNET Gene-Disease Associations
Set type: disease
Association: gene-disease associations curated from genetic association studies
Measurement: genetic association by data aggregation from genome-wide association and other genetic association studies

Genes (19):
ADCYAP1, ANXA1, AOAH, BDNF, CRH, INPP5D, KRT20, MIF, MS4A1, MZB1, NGF, SCN9A, TAC1, TACR1, TNF, TNFAIP6, UPK3A, VEGFA, WNT11

Link: https://www.disgenet.org/browser/0/1/0/C3160917
